Organism: Homo sapiens
Source: Alliance of Genome Resources disease annotations
Evidence codes: IAGP association of genotype and phenotype; IEA electronic annotation

Associated genes (1):
- BPNT2 (3'(2'), 5'-bisphosphate nucleotidase 2): implicated, IAGP | implicated via orthology, IEA based on Bpnt2 (Mmu)

Disease: chondrodysplasia with joint dislocations gPAPP type
An osteochondrodysplasia characterized by prenatal onset of disproportionate short stature, shortening of the limbs, joint hyperlaxity and/or dislocations, micrognathia, cleft palate, brachydactyly, short metacarpals, supernumerary carpal ossification centers and dysmorphic facial features that has material basis in homozygous or compound heterozygous mutation in the IMPAD1 gene on chromosome 8q12.
Identifier: DOID:0112224
Synonyms: BPNT2-RELATED CONDITION; GPAPP deficiency
Parent terms: is a autosomal recessive disease; is a osteochondrodysplasia; is a Joint Instability
